remethylation
Homo sapiens, Harmonizome dataset GeneRIF Biological Term Annotations

Set type: biological term
Association: gene-biological term associations from literature-supported statements describing functions of genes
Measurement: association by literature curation

Genes (9):
MBD1, GNMT, DNMT3A, MTHFR, TYMS, VHL, MBD2, DNMT1, DNMT3B
